# pernicious anemia

Organism: Drosophila melanogaster
Source: Alliance of Genome Resources disease annotations
Evidence codes: IEA electronic annotation

A nutritional deficiency disease that is characterized by a decrease in red blood cells due to malabsorption of vitamin B12, has symptom fatigue, pallor, shortness of breath, glossitis, ataxia, and/or paresthesia, has material basis in atrophic gastritis, autoimmune disorder affecting the production or function of intrinsic factor, and/or genetic factors.

Associated genes (1):
- CG3556 (uncharacterized protein): implicated via orthology, IEA based on CBLIF (Hsa)

Identifier: DOID:13381
Synonyms: Addison's anaemia; Addison's anemia; Addison anemia; Addisons anemia; Biermer's anaemia; Biermer's anemia
Parent terms: is a vitamin B12 deficiency; is a megaloblastic anemia
Child terms with annotated genes: congenital intrinsic factor deficiency (1)
